Organism: Homo sapiens
Source: DSigDB
Evidence: PubChem bioassay activity

Targets (3):
- CYP19A1 (cytochrome P450 family 19 subfamily A member 1): Potency 21.8224 uM
- TDP1 (tyrosyl-DNA phosphodiesterase 1): Potency 19.3312 uM; Potency 24.3365 uM
- ESR1 (estrogen receptor 1): Potency 9.7477 uM

Compound: 4-OCTYLPHENOL
